Organism: Homo sapiens
Source: KEA3, Cheng.PPI library
Content: binding partners compiled by Cheng and colleagues

Interacting proteins (54):
ADAP1, ANXA1, CASP8, CDC37, CDC42, CDK7, CHUK, DUSP1, ELAVL1, FABP4, FRS2, FRS3, GABARAPL1, GABARAPL2, GAPDH, HDAC2, HRAS, HSP90AA1, IKBKB, IKBKG, IL1RAP, IRAK1, LLGL1, MAP1LC3A, MAP1LC3B,
MAP2K1, MAP2K5, MARK4, MBP, MYO10, NFKBIA, NIPSNAP1, NIPSNAP2, PARD6A, PARD6B, PARD6G, PDPK1, PNMA1, RAB2A, RAB4A, RAC1, RAPGEF2, RFXAP, RHOQ, SFPQ, SMG1, SQSTM1, SRC, TJP1, USP20,
USP21, VHL, YWHAH, YWHAZ

Kinase: PRKCI (protein kinase C iota)
